Gene list: Antibody Deficiency Syndrome
Species: Homo sapiens
Database: Enrichr library DisGeNET
Set type: genes associated with a disease
Resource: https://www.disgenet.org

Genes (22):
- C1QB (complement C1q B chain)
- C3 (complement C3)
- C4A (complement C4A (Chido/Rodgers blood group))
- C5 (complement C5)
- C8A (complement C8 alpha chain)
- C8B (complement C8 beta chain)
- C9 (complement C9)
- CACNA1C (calcium voltage-gated channel subunit alpha1 C)
- CD28 (CD28 molecule)
- CD36 (CD36 molecule (CD36 blood group))
- CD3E (CD3 epsilon subunit of T-cell receptor complex)
- CD81 (CD81 molecule)
- CFD (complement factor D)
- CFH (complement factor H)
- DNMT3B (DNA methyltransferase 3 beta)
- EPG5 (ectopic P-granules 5 autophagy tethering factor)
- FCN3 (ficolin 3)
- ICOS (inducible T cell costimulator)
- LEPR (leptin receptor)
- TNFRSF13B (TNF receptor superfamily member 13B)
- TNFRSF13C (TNF receptor superfamily member 13C)
- ZAP70 (zeta chain of T cell receptor associated protein kinase 70)
